Gene set: Crohn Disease
Species: Homo sapiens
Database: Enrichr library PhenGenI Association 2021
Set type: genes mapped to variants associated with a trait
Resource: https://www.ncbi.nlm.nih.gov/gap/phegeni

Genes (403):
ACO2, ADAD1, ADAM30, ADCY3, ADCY7, ADGRL2, ADO, ADRA1B, AIMP1P2, AKAP11, ALDH7A1P4, ANKRD55, ARL2BPP4, ATG16L1, ATP6V1G3, ATP8A2P1, ATXN2, ATXN2L, BACH2, BANK1, BLTP1, BOD1, BOK-AS1, BRD2, BSN,
BTBD8, BTNL2, C10orf55, C10orf67, C17orf67, C1orf141, CACNA2D1, CAPZB, CARD9, CARINH, CAVIN1, CCL2, CCL20, CCL7, CCND3, CCNY, CD244, CD40, CD6, CDC37, CDC42SE2, CDH13, CDKAL1, CEBPA, CELSR3,
CEP43, CEP76, CFAP45, CICP20, CIMIP7, CLCA2, CLN3, CNTF, COL5A1, COX6B1P6, CPEB4, CRB1, CREM, CRTC3, CSF2, CUL1, CUL2, CXCR5, CYCSP42, CYTL1, DAG1, DAP, DCTD, DENND1B, DGKZP1,
DNMT3A, DOCK7, DUSP22, EEF1AKMT2, ELF1, EMSY, EPHB4, ERAP2, FABP3P2, FAM171B, FAM53B-AS1, FCGR2A, FCHSD2, FEN1, FERMT1, FIBP, FLJ31356, FNBP1, FNDC1, FOS, FOSL2, FOXD1, FOXO3, FOXP1, FTH1P3,
FUCA2, FUT2, GAL3ST2, GATD3, GCKR, GLYAT, GMEB2, GOT1, GPR18, GPR35, GPR65, GRB7, GRP, GSDMB, HCG26P4, HGFAC, HLA-B, HLA-DQA1, HLA-DQA2, HLA-DQB1, HLA-DRB1, HMGB3P5, HNRNPA1P41, HNRNPA1P46, HNRNPA1P70,
HORMAD2, IFITM4P, IFNG, IFNGR2, IGF2, IGF2-AS, IGFBP1, IKZF1, IKZF3, IL10, IL12RB2, IL18RAP, IL1R1, IL1R2, IL21-AS1, IL23R, IL27, IL2RA, IL3, IL33R, IMPG2, INAVA, INS-IGF2, INTS11, IPMK,
IRF4, IRF6, IRGM, ITGA4, ITLN1, ITLN2, JAK2, JAZF1, KCNH8, KEAP1, KIF3B, KLF3-AS1, KLF6, KNOP1P5, KPNA7, KSR1, LACC1, LDHAP1, LIF, LINC00332, LINC00460, LINC00492, LINC00548, LINC00581, LINC00598,
LINC00603, LINC00824, LINC00861, LINC00892, LINC00977, LINC00993, LINC01082, LINC01108, LINC01164, LINC01248, LINC01249, LINC01250, LINC01258, LINC01475, LINC02694, LITAF, LOC101927897, LOC101929163, LOC102723878, LOC285626, LOC401478, LPP, LRRC32, LRRK2, LTA,
LTBR, LURAP1L, LURAP1L-AS1, LY75, LY75-CD302, MAGI1, MAGI3, MAGOH3P, MAMSTR, MAP3K8, MAPRE1P1, MDFIC, MIR1237, MIR1254-2, MIR1305, MIR1825, MIR3666, MIR3939, MIR4437, MIR4669, MIR4743, MIR4772, MIR5192, MIR6078, MIR6727,
MIR6774, MIR934, MLN, MROH3P, MRPL11P2, MRPS17P5, MRPS33P2, MRPS35P3, MST1, MTCO3P1, MTND5P30, MUC19, MYRF, NCF4, NCR3, NDFIP1, NELL1, NFATC1, NKD1, NKX2-3, NOD2, NOTCH1, NOTCH2, NOTCH4, NPIPB6,
NR4A2, NRBP1, NRIP1, NUPR1, OSGIN2, OSMR, P2RY2, PARK7, PDE4A, PDGFB, PER3, PHACTR2, PHLDB2, PHTF1, PLA2G4A, PLA2R1, PLAU, PLCL1, PLCXD2, PNKD, PPIHP2, PPP5C, PRDM1, PRDX2P2, PRM1,
PRM2, PSMB10, PSORS1C3, PTGER4, PTK2B, PTPN2, PTPN22, PTPRC, PTPRK, PUS10, PUSL1, QTRT1P1, RAD23BP1, RASGRP1, RBPJ, RBX1, RFPL4AP5, RFT1, RGS14, RGS18, RIT1, RNA5SP22, RNA5SP249, RNA5SP426, RNASET2,
RNFT1P2, RNU4ATAC2P, RORC, RPL10AP8, RPL11P2, RPL12P7, RPL13P2, RPL15P16, RPL23AP12, RPL3, RPL30P13, RPL32P17, RPL35P3, RPL35P9, RPL36AP25, RPL6P17, RPS14P1, RPS15AP15, RPS3AP51, RPS9P2, RPSAP64, RSPO3, RTEL1-TNFRSF6B, RTN4RL2, RUNX3,
SBK1, SBNO2, SBSPON, SCARNA5, SEC11C, SKAP2, SLAIN2, SLAMF8, SLC22A11, SLC22A23, SLC22A5, SLC25A28, SLC25A38P1, SLC43A3, SLC7A10, SLC9A4, SMAD3, SMAD7, SMIM20, SMIM3, SMNDC1, SMURF1, SNN, SNORD61, SNRPGP8,
SNX20, SOCS1, SOD1P2, SP140, SPMIP7, SPRED2, SRRM1P3, STAT3, STAT4, STMN3, SUOX, TAB2, TAGAP, TAGLN2, TCERG1L, TEX41, THADA, TMBIM1, TMED10, TMEM17, TMEM174, TMEM258, TMEM268, TNF, TNFRSF6B,
TNFSF11, TNFSF15, TNFSF18, TNFSF8, TRAF3IP2-AS1, TRIB1, TSBP1, TSPAN14, TUBD1, TYK2, UBAC2, UBE2L3, UBE3D, UQCRHP1, USP1, UST, WASF5P, XTBD1P3, YBX1P5, ZBTB38, ZDHHC23, ZFP36L1, ZGPAT, ZMIZ1, ZNF300,
ZNF365, ZNF831, ZPBP2
